# P-TEFb complex

Organism: Bos taurus
Source: Gene Ontology annotations
Aspect: cellular component
Evidence codes: IEA electronic annotation; ISS sequence or structural similarity

A dimeric positive transcription elongation factor complex b that comprises a cyclin-dependent kinase containing the catalytic subunit, Cdk9, and a regulatory subunit, cyclin T.

Genes annotated directly (2):
- CCNT1 (cyclin T1): part of, ISS; IEA
- CDK9 (cyclin dependent kinase 9): part of, IEA; ISS

Identifier: GO:0070691
Parent terms: is a cyclin/CDK positive transcription elongation factor complex
